Organism: Mus musculus
Source: RegNetwork

Targets (1):
- Kat2a (K(lysine) acetyltransferase 2A)

Regulator: Taf5l (TATA-box binding protein associated factor 5 like)
